Organism: Homo sapiens
Source: Harmonizome dataset HMDB Metabolites of Enzymes
Set type: metabolite
Association: protein-metabolite associations by manual literature curation
Measurement: association by literature curation

Genes (34):
- DGAT1 (diacylglycerol O-acyltransferase 1)
- CETP (cholesteryl ester transfer protein)
- PNLIP (pancreatic lipase)
- APOB (apolipoprotein B)
- MTTP (microsomal triglyceride transfer protein)
- CPT2 (carnitine palmitoyltransferase 2)
- MOGAT1 (monoacylglycerol O-acyltransferase 1)
- LIPF (lipase F, gastric type)
- DGAT2 (diacylglycerol O-acyltransferase 2)
- MGLL (monoglyceride lipase)
- APOA4 (apolipoprotein A4)
- CEL (carboxyl ester lipase)
- PNPLA4 (patatin like domain 4, phospholipase and triacylglycerol lipase)
- SLC27A1 (solute carrier family 27 member 1)
- APOA1 (apolipoprotein A1)
- MOGAT2 (monoacylglycerol O-acyltransferase 2)
- LIPE (lipase E, hormone sensitive type)
- CD36 (CD36 molecule (CD36 blood group))
- CPT1B (carnitine palmitoyltransferase 1B)
- PLB1 (phospholipase B1)
- LIPC (lipase C, hepatic type)
- LIPG (lipase G, endothelial type)
- CPT1A (carnitine palmitoyltransferase 1A)
- APOA5 (apolipoprotein A5)
- CES1 (carboxylesterase 1)
- LPL (lipoprotein lipase)
- LIPA (lipase A, lysosomal acid type)
- APOC3 (apolipoprotein C3)
- PNPLA3 (patatin like domain 3, 1-acylglycerol-3-phosphate O-acyltransferase)
- APOE (apolipoprotein E)
- PNLIPRP2 (pancreatic lipase related protein 2 (gene/pseudogene))
- MOGAT3 (monoacylglycerol O-acyltransferase 3)
- PNLIPRP1 (pancreatic lipase related protein 1)
- P4HB (prolyl 4-hydroxylase subunit beta)

Gene set: TG(18:1(11Z)/20:5(5Z,8Z,11Z,14Z,17Z)/18:2(9Z,12Z))
Link: http://www.hmdb.ca/metabolites/HMDB49624
